Organism: Homo sapiens
Source: miEAA, NPInter mature

microRNAs (7):
- hsa-miR-103a-2-5p
- hsa-miR-18a-3p
- hsa-miR-18b-5p
- hsa-miR-214-5p
- hsa-miR-218-1-3p
- hsa-miR-338-3p
- hsa-miR-4735-5p

microRNA set: NONHSAG023038
